# pyrimidine nucleoside metabolic process

Organism: Rattus norvegicus
Source: Gene Ontology annotations
Aspect: biological process
Evidence codes: IEA electronic annotation; ISO sequence orthology

The chemical reactions and pathways involving any pyrimidine nucleoside, one of a family of organic molecules consisting of a pyrimidine base covalently bonded to ribose (a ribonucleoside) or deoxyribose (a deoxyribonucleoside).

Genes annotated directly (1):
- Tymp (thymidine phosphorylase): involved in, IEA; ISO

Further genes annotated to more specific terms (10):
- Apobec1 (apolipoprotein B mRNA editing enzyme catalytic subunit 1)
- Cad (carbamoyl-phosphate synthetase 2, aspartate transcarbamylase, and dihydroorotase)
- Cda (cytidine deaminase)
- Dck (deoxycytidine kinase)
- Dtymk (deoxythymidylate kinase)
- Tk1 (thymidine kinase 1)
- Tk2 (thymidine kinase 2)
- Upb1 (beta-ureidopropionase 1)
- Upp1 (uridine phosphorylase 1)
- Upp2 (uridine phosphorylase 2)

Identifier: GO:0006213
Synonyms: pyrimidine nucleoside metabolism
Parent terms: is a nucleoside metabolic process; is a pyrimidine-containing compound metabolic process
Child terms with annotated genes: pyrimidine deoxyribonucleoside metabolic process (5); pyrimidine ribonucleoside metabolic process (4); pyrimidine nucleoside biosynthetic process (4); pyrimidine nucleoside catabolic process (4)
